single-stranded telomeric DNA binding
Gallus gallus, Gene Ontology annotations

Binding to single-stranded telomere-associated DNA.

Identifier: GO:0043047
Synonyms: telomeric ssDNA binding
Parent terms: is a telomeric repeat DNA binding; is a sequence-specific single stranded DNA binding
Child terms with annotated genes: G-rich strand telomeric DNA binding (7)
Aspect: molecular function
Evidence codes: IBA biological aspect of ancestor; IEA electronic annotation; ISS sequence or structural similarity

Genes annotated directly (4):
- STN1 (STN1, CST complex subunit): enables, IEA
- RAD50 (RAD50 double strand break repair protein): enables, IBA
- RPA1 (replication protein A1): enables, IBA
- POT1 (protection of telomeres 1): enables, IEA; ISS

Further genes annotated to more specific terms (5):
TERF1 A0A8V0XUV6 NABP2 TERF2 RPA2
